# rhodopsin kinase activity

Organism: Drosophila melanogaster
Source: Gene Ontology annotations
Aspect: molecular function
Evidence codes: IMP mutant phenotype

Catalysis of the reaction: ATP + rhodopsin = ADP + phosphorhodopsin.

Genes annotated directly (1):
- Gprk1 (G protein-coupled receptor kinase 1): enables, IMP PMID:15289614

Identifier: GO:0050254
Synonyms: rhodopsin kinase (phosphorylating) activity
Parent terms: is a G protein-coupled receptor kinase activity
